# Adipose-L1-T

Organism: Homo sapiens
Source: Enrichr library Azimuth 2023
Set type: marker genes of a cell type
Resource: https://azimuth.hubmapconsortium.org/

Genes (9):
- BCL11B (BCL11 transcription factor B)
- SKAP1 (src kinase associated phosphoprotein 1)
- THEMIS (thymocyte selection associated)
- CAMK4 (calcium/calmodulin dependent protein kinase IV)
- CD96 (CD96 molecule)
- ANK3 (ankyrin 3)
- TC2N (tandem C2 domains, nuclear)
- CD2 (CD2 molecule)
- ITK (IL2 inducible T cell kinase)
